BLK (BLK proto-oncogene, Src family tyrosine kinase)
Homo sapiens, KEA3, BioGRID 2021 library

Content: binding partners from BioGRID

Interacting proteins (101):
- ATP5MF (ATP synthase membrane subunit f)
- MID2 (midline 2)
- P4HB (prolyl 4-hydroxylase subunit beta)
- TUBB (tubulin beta class I)
- FLACC1 (flagellum associated containing coiled-coil domains 1)
- SLA (Src like adaptor)
- PHB2 (prohibitin 2)
- CDC37 (cell division cycle 37, HSP90 cochaperone)
- UBE3A (ubiquitin protein ligase E3A)
- SCGB1A1 (secretoglobin family 1A member 1)
- BCL2L1 (BCL2 like 1)
- BLK (BLK proto-oncogene, Src family tyrosine kinase)
- ERBB4 (erb-b2 receptor tyrosine kinase 4)
- FAM217B (family with sequence similarity 217 member B)
- CD79A (CD79a molecule)
- HSP90AA1 (heat shock protein 90 alpha family class A member 1)
- EGFR (epidermal growth factor receptor)
- ATP5F1E (ATP synthase F1 subunit epsilon)
- CRKL (CRK like proto-oncogene, adaptor protein)
- ATP5MK (ATP synthase membrane subunit k)
- ATP5ME (ATP synthase membrane subunit e)
- PIK3R3 (phosphoinositide-3-kinase regulatory subunit 3)
- A4GNT (alpha-1,4-N-acetylglucosaminyltransferase)
- ERBB2 (erb-b2 receptor tyrosine kinase 2)
- JAKMIP1 (janus kinase and microtubule interacting protein 1)
- VIM (vimentin)
- DSG1 (desmoglein 1)
- ATP5F1A (ATP synthase F1 subunit alpha)
- GRB10 (growth factor receptor bound protein 10)
- ATP5PD (ATP synthase peripheral stalk subunit d)
- SYCP3 (synaptonemal complex protein 3)
- PIK3R1 (phosphoinositide-3-kinase regulatory subunit 1)
- ERBB3 (erb-b2 receptor tyrosine kinase 3)
- ATP5PB (ATP synthase peripheral stalk-membrane subunit b)
- FBXO7 (F-box protein 7)
- SKAP2 (src kinase associated phosphoprotein 2)
- STAP2 (signal transducing adaptor family member 2)
- ZMAT1 (zinc finger matrin-type 1)
- ATP5PF (ATP synthase peripheral stalk subunit F6)
- GAB1 (GRB2 associated binding protein 1)
- GLRA2 (glycine receptor alpha 2)
- APBB3 (amyloid beta precursor protein binding family B member 3)
- FXR1 (FMR1 autosomal homolog 1)
- BIRC2 (baculoviral IAP repeat containing 2)
- EFS (embryonal Fyn-associated substrate)
- YBX3 (Y-box binding protein 3)
- AR (androgen receptor)
- PGAM5 (PGAM family member 5, mitochondrial serine/threonine protein phosphatase)
- CBL (Cbl proto-oncogene)
- CDK1 (cyclin dependent kinase 1)
- HSF2BP (heat shock transcription factor 2 binding protein)
- KIT (KIT proto-oncogene, receptor tyrosine kinase)
- ZBTB42 (zinc finger and BTB domain containing 42)
- ATP5F1B (ATP synthase F1 subunit beta)
- ATP5IF1 (ATP synthase inhibitory factor subunit 1)
- PARP1 (poly(ADP-ribose) polymerase 1)
- CCDC33 (coiled-coil domain containing 33)
- HNRNPCL1 (heterogeneous nuclear ribonucleoprotein C like 1)
- GAR1 (GAR1 ribonucleoprotein)
- IKZF3 (IKAROS family zinc finger 3)
- CAMK1 (calcium/calmodulin dependent protein kinase I)
- FXR2 (FMR1 autosomal homolog 2)
- ZBTB8A (zinc finger and BTB domain containing 8A)
- TDP2 (tyrosyl-DNA phosphodiesterase 2)
- HSPB1 (heat shock protein family B (small) member 1)
- SSBP3 (single stranded DNA binding protein 3)
- HNRNPC (heterogeneous nuclear ribonucleoprotein C)
- PLCG2 (phospholipase C gamma 2)
- ANKRD54 (ankyrin repeat domain 54)
- CD79B (CD79b molecule)
- GLYR1 (glyoxylate reductase 1 homolog)
- ZNF774 (zinc finger protein 774)
- PICK1 (protein interacting with PRKCA 1)
- HSP90AB1 (heat shock protein 90 alpha family class B member 1)
- ATP5F1C (ATP synthase F1 subunit gamma)
- HSPA5 (heat shock protein family A (Hsp70) member 5)
- EDEM2 (ER degradation enhancing alpha-mannosidase like protein 2)
- SOCS3 (suppressor of cytokine signaling 3)
- HEXIM1 (HEXIM P-TEFb complex subunit 1)
- GNG12 (G protein subunit gamma 12)
- BCL2 (BCL2 apoptosis regulator)
- CYTIP (cytohesin 1 interacting protein)
- ATP5F1D (ATP synthase F1 subunit delta)
- SNRPD1 (small nuclear ribonucleoprotein D1 polypeptide)
- EEF2 (eukaryotic translation elongation factor 2)
- EEF1E1 (eukaryotic translation elongation factor 1 epsilon 1)
- HSPA9 (heat shock protein family A (Hsp70) member 9)
- HSP90AB3P (heat shock protein 90 alpha family class B member 3, pseudogene)
- GAPDH (glyceraldehyde-3-phosphate dehydrogenase)
- SLC30A4 (solute carrier family 30 member 4)
- SENP1 (SUMO specific peptidase 1)
- LARP7 (La ribonucleoprotein 7, transcriptional regulator)
- HSP90B1 (heat shock protein 90 beta family member 1)
- SH2D1B (SH2 domain containing 1B)
- PXN (paxillin)
- ZBTB32 (zinc finger and BTB domain containing 32)
- MET (MET proto-oncogene, receptor tyrosine kinase)
- STAT3 (signal transducer and activator of transcription 3)
- RNASE3 (ribonuclease A family member 3)
- ATP5MG (ATP synthase membrane subunit g)
- ATP5PO (ATP synthase peripheral stalk subunit OSCP)
